microRNA set: positive regulation of cell migration (GO:0030335)
Species: Mus musculus
Database: miEAA, GO Annotations indirect mature

microRNAs (330):
mmu-let-7b-5p, mmu-let-7e-5p, mmu-miR-103-3p, mmu-miR-105, mmu-miR-106a-5p, mmu-miR-106b-5p, mmu-miR-1187, mmu-miR-1188-5p, mmu-miR-1190, mmu-miR-1191b-3p, mmu-miR-1192, mmu-miR-1194, mmu-miR-1195, mmu-miR-1198-5p, mmu-miR-1199-5p, mmu-miR-122-5p, mmu-miR-1224-5p, mmu-miR-124-3p, mmu-miR-1251-5p, mmu-miR-125a-5p, mmu-miR-125b-2-3p, mmu-miR-125b-5p, mmu-miR-1264-5p, mmu-miR-126a-3p, mmu-miR-128-3p,
mmu-miR-129-5p, mmu-miR-1298-5p, mmu-miR-130a-3p, mmu-miR-130b-3p, mmu-miR-133a-3p, mmu-miR-134-5p, mmu-miR-136-5p, mmu-miR-139-5p, mmu-miR-140-3p, mmu-miR-140-5p, mmu-miR-141-3p, mmu-miR-142a-3p, mmu-miR-142a-5p, mmu-miR-143-3p, mmu-miR-143-5p, mmu-miR-145a-5p, mmu-miR-146a-3p, mmu-miR-146a-5p, mmu-miR-146b-5p, mmu-miR-148a-3p, mmu-miR-148b-3p, mmu-miR-149-5p, mmu-miR-150-5p, mmu-miR-152-3p, mmu-miR-154-5p,
mmu-miR-155-5p, mmu-miR-15a-5p, mmu-miR-15b-5p, mmu-miR-16-5p, mmu-miR-17-3p, mmu-miR-17-5p, mmu-miR-181a-5p, mmu-miR-181b-5p, mmu-miR-184-3p, mmu-miR-185-5p, mmu-miR-1894-3p, mmu-miR-1894-5p, mmu-miR-1897-5p, mmu-miR-18a-5p, mmu-miR-1903, mmu-miR-1906, mmu-miR-1907, mmu-miR-190a-5p, mmu-miR-1912-3p, mmu-miR-1931, mmu-miR-1933-3p, mmu-miR-193b-3p, mmu-miR-1946a, mmu-miR-1946b, mmu-miR-1950,
mmu-miR-1955-3p, mmu-miR-195a-5p, mmu-miR-1960, mmu-miR-1968-5p, mmu-miR-1969, mmu-miR-1971, mmu-miR-1981-5p, mmu-miR-1983, mmu-miR-199a-3p, mmu-miR-199a-5p, mmu-miR-199b-3p, mmu-miR-19a-3p, mmu-miR-19b-3p, mmu-miR-1a-3p, mmu-miR-200a-3p, mmu-miR-200b-3p, mmu-miR-200c-3p, mmu-miR-203-3p, mmu-miR-204-5p, mmu-miR-206-3p, mmu-miR-208a-5p, mmu-miR-20a-5p, mmu-miR-20b-5p, mmu-miR-210-3p, mmu-miR-212-3p,
mmu-miR-2136, mmu-miR-214-3p, mmu-miR-216a-5p, mmu-miR-216b-5p, mmu-miR-218-5p, mmu-miR-219a-5p, mmu-miR-21a-5p, mmu-miR-22-5p, mmu-miR-221-3p, mmu-miR-222-3p, mmu-miR-223-3p, mmu-miR-224-5p, mmu-miR-23a-3p, mmu-miR-23b-3p, mmu-miR-23b-5p, mmu-miR-24-3p, mmu-miR-25-3p, mmu-miR-26a-5p, mmu-miR-26b-5p, mmu-miR-27a-3p, mmu-miR-27b-3p, mmu-miR-290a-5p, mmu-miR-292a-5p, mmu-miR-296-3p, mmu-miR-297a-5p,
mmu-miR-297b-3p, mmu-miR-297b-5p, mmu-miR-297c-5p, mmu-miR-298-5p, mmu-miR-29a-3p, mmu-miR-29b-1-5p, mmu-miR-29b-2-5p, mmu-miR-29b-3p, mmu-miR-301a-3p, mmu-miR-301b-3p, mmu-miR-3059-5p, mmu-miR-3065-5p, mmu-miR-3068-5p, mmu-miR-3069-5p, mmu-miR-3074-2-3p, mmu-miR-3074-5p, mmu-miR-3076-3p, mmu-miR-3078-5p, mmu-miR-3079-5p, mmu-miR-3082-5p, mmu-miR-3086-3p, mmu-miR-3088-3p, mmu-miR-3089-5p, mmu-miR-3090-5p, mmu-miR-3092-3p,
mmu-miR-3095-5p, mmu-miR-3097-3p, mmu-miR-30a-5p, mmu-miR-30b-5p, mmu-miR-30c-5p, mmu-miR-30d-5p, mmu-miR-30e-5p, mmu-miR-31-5p, mmu-miR-3100-3p, mmu-miR-3104-3p, mmu-miR-3108-5p, mmu-miR-3110-5p, mmu-miR-32-5p, mmu-miR-322-5p, mmu-miR-323-3p, mmu-miR-323-5p, mmu-miR-324-3p, mmu-miR-324-5p, mmu-miR-326-3p, mmu-miR-329-3p, mmu-miR-330-5p, mmu-miR-335-3p, mmu-miR-337-3p, mmu-miR-338-5p, mmu-miR-340-5p,
mmu-miR-342-3p, mmu-miR-343, mmu-miR-344d-3p, mmu-miR-344e-3p, mmu-miR-344f-3p, mmu-miR-344f-5p, mmu-miR-344g-5p, mmu-miR-346-3p, mmu-miR-3473a, mmu-miR-3473c, mmu-miR-3473d, mmu-miR-3475-3p, mmu-miR-34a-3p, mmu-miR-34a-5p, mmu-miR-34b-3p, mmu-miR-34b-5p, mmu-miR-34c-5p, mmu-miR-3572-3p, mmu-miR-362-3p, mmu-miR-362-5p, mmu-miR-363-3p, mmu-miR-367-3p, mmu-miR-369-3p, mmu-miR-374b-5p, mmu-miR-375-3p,
mmu-miR-376b-3p, mmu-miR-377-3p, mmu-miR-378a-3p, mmu-miR-378b, mmu-miR-380-3p, mmu-miR-381-3p, mmu-miR-384-3p, mmu-miR-384-5p, mmu-miR-410-3p, mmu-miR-412-3p, mmu-miR-425-5p, mmu-miR-429-3p, mmu-miR-431-5p, mmu-miR-433-3p, mmu-miR-449a-5p, mmu-miR-449b, mmu-miR-449c-5p, mmu-miR-452-3p, mmu-miR-466a-3p, mmu-miR-466a-5p, mmu-miR-466b-5p, mmu-miR-466c-5p, mmu-miR-466d-3p, mmu-miR-466d-5p, mmu-miR-466e-3p,
mmu-miR-466e-5p, mmu-miR-466f-3p, mmu-miR-466f-5p, mmu-miR-466h-3p, mmu-miR-466h-5p, mmu-miR-466i-3p, mmu-miR-466i-5p, mmu-miR-466j, mmu-miR-466k, mmu-miR-466l-3p, mmu-miR-466l-5p, mmu-miR-466m-3p, mmu-miR-466m-5p, mmu-miR-466n-3p, mmu-miR-466n-5p, mmu-miR-466o-3p, mmu-miR-466o-5p, mmu-miR-466p-5p, mmu-miR-466q, mmu-miR-467b-5p, mmu-miR-467e-5p, mmu-miR-467f, mmu-miR-467g, mmu-miR-467h, mmu-miR-494-3p,
mmu-miR-495-3p, mmu-miR-497a-5p, mmu-miR-499-5p, mmu-miR-501-5p, mmu-miR-504-5p, mmu-miR-5101, mmu-miR-511-3p, mmu-miR-5113, mmu-miR-5114, mmu-miR-5123, mmu-miR-5124a, mmu-miR-5125, mmu-miR-5127, mmu-miR-5133, mmu-miR-5135, mmu-miR-539-3p, mmu-miR-539-5p, mmu-miR-541-5p, mmu-miR-542-3p, mmu-miR-543-3p, mmu-miR-546, mmu-miR-582-5p, mmu-miR-654-3p, mmu-miR-665-3p, mmu-miR-668-3p,
mmu-miR-669c-3p, mmu-miR-669e-5p, mmu-miR-669f-3p, mmu-miR-669m-3p, mmu-miR-669m-5p, mmu-miR-672-3p, mmu-miR-672-5p, mmu-miR-673-5p, mmu-miR-674-5p, mmu-miR-675-3p, mmu-miR-677-5p, mmu-miR-679-3p, mmu-miR-681, mmu-miR-687, mmu-miR-690, mmu-miR-6902-3p, mmu-miR-692, mmu-miR-694, mmu-miR-698-3p, mmu-miR-7008-3p, mmu-miR-7013-3p, mmu-miR-7026-3p, mmu-miR-703, mmu-miR-704, mmu-miR-706,
mmu-miR-709, mmu-miR-710, mmu-miR-713, mmu-miR-717, mmu-miR-741-3p, mmu-miR-742-3p, mmu-miR-743a-3p, mmu-miR-743b-3p, mmu-miR-758-3p, mmu-miR-759, mmu-miR-761, mmu-miR-764-5p, mmu-miR-7650-3p, mmu-miR-7a-5p, mmu-miR-7b-5p, mmu-miR-802-5p, mmu-miR-804, mmu-miR-871-5p, mmu-miR-872-5p, mmu-miR-873a-5p, mmu-miR-874-3p, mmu-miR-875-3p, mmu-miR-876-5p, mmu-miR-882, mmu-miR-883a-5p,
mmu-miR-9-5p, mmu-miR-92a-3p, mmu-miR-92b-3p, mmu-miR-93-5p, mmu-miR-96-3p
